Organism: Rattus norvegicus
Source: miEAA, GO Annotations indirect mature

microRNAs (22):
rno-miR-132-3p rno-miR-135a-5p rno-miR-138-5p rno-miR-140-5p rno-miR-144-3p rno-miR-145-5p rno-miR-146a-5p rno-miR-146b-5p rno-miR-200a-3p rno-miR-21-3p rno-miR-21-5p rno-miR-212-3p rno-miR-216a-5p rno-miR-26a-5p rno-miR-26b-5p rno-miR-27a-3p rno-miR-320-3p rno-miR-34a-5p rno-miR-351-5p rno-miR-378a-3p rno-miR-93-5p rno-miR-9a-5p

microRNA set: negative regulation of protein kinase B signaling (GO:0051898)
